Organism: Macaca mulatta
Source: Gene Ontology annotations
Aspect: molecular function
Evidence codes: IEA electronic annotation

Genes annotated directly (1):
- TRMT61B (tRNA methyltransferase 61B): enables, IEA

Further genes annotated to more specific terms (7):
- DIMT1
- METTL25B (methyltransferase like 25B)
- METTL5 (methyltransferase 5, N6-adenosine)
- RRP8 (ribosomal RNA processing 8)
- TFB1M (transcription factor B1, mitochondrial)
- TFB2M (transcription factor B2, mitochondrial)
- ZCCHC4 (zinc finger CCHC-type containing 4)

GO term: rRNA (adenine) methyltransferase activity
Catalysis of the reaction: S-adenosyl-L-methionine + rRNA = S-adenosyl-L-homocysteine + rRNA containing methyladenine.
Identifier: GO:0016433
Parent terms: is a rRNA methyltransferase activity
Child terms with annotated genes: rRNA (adenine-N6,N6-)-dimethyltransferase activity (4); rRNA (adenine-N6-)-methyltransferase activity (3); rRNA (adenine-N1-)-methyltransferase activity (1)
